HUWE1
Homo sapiens, miEAA, miRTarBase mature

microRNAs (39):
hsa-miR-30c-2-3p, hsa-miR-5011-5p, hsa-miR-4446-5p, hsa-let-7c-5p, hsa-miR-149-5p, hsa-miR-196a-5p, hsa-miR-17-5p, hsa-miR-7-1-3p, hsa-miR-877-5p, hsa-miR-1277-5p, hsa-miR-29a-3p, hsa-miR-193b-3p, hsa-miR-660-5p, hsa-let-7a-5p, hsa-miR-410-3p, hsa-miR-590-3p, hsa-miR-542-5p, hsa-let-7b-5p, hsa-miR-484, hsa-miR-424-3p, hsa-miR-4775, hsa-miR-3613-3p, hsa-miR-106b-5p, hsa-miR-6826-3p, hsa-miR-361-5p,
hsa-miR-93-5p, hsa-miR-190a-3p, hsa-miR-320a-3p, hsa-miR-877-3p, hsa-miR-181b-5p, hsa-miR-1303, hsa-miR-34a-5p, hsa-miR-181a-5p, hsa-miR-93-3p, hsa-miR-3679-3p, hsa-miR-186-5p, hsa-miR-125b-5p, hsa-miR-324-3p, hsa-miR-29c-3p
